endocytic vesicle
Macaca mulatta, Gene Ontology annotations

A membrane-bounded intracellular vesicle formed by invagination of the plasma membrane around an extracellular substance. Endocytic vesicles fuse with early endosomes to deliver the cargo for further sorting.

Identifier: GO:0030139
Synonyms: endocytotic transport vesicle; endocytotic vesicle
Parent terms: is a cytoplasmic vesicle
Child terms with annotated genes: endocytic vesicle membrane (91); clathrin-coated endocytic vesicle (26); phagocytic vesicle (109); endocytic vesicle lumen (1)
Aspect: cellular component
Evidence codes: IBA biological aspect of ancestor; IEA electronic annotation; ISS sequence or structural similarity

Genes annotated directly (7):
- ANG (angiogenin): located in, ISS
- ARF6 (ADP ribosylation factor 6): located in, IEA | is active in, IBA
- HYAL2 (hyaluronidase 2): located in, IEA; ISS
- LPAR2 (lysophosphatidic acid receptor 2): colocalizes with, IEA
- RAB11FIP4 (RAB11 family interacting protein 4): located in, IEA | is active in, IBA
- RABEP1 (rabaptin, RAB GTPase binding effector protein 1): located in, IEA | is active in, IBA
- RALA (RAS like proto-oncogene A): colocalizes with, IEA

Genes annotated directly: located in, IEA (30):
A0A5F7ZAL9 ABCA1 AMOT APOA1 ARRB2 AVPR1A AVPR2 CUBN DAB2IP DPP4 DYSF ECPAS EGFR EHD1 FFAR4 IGF2R ITSN1 KIF5B LRP2 OCLN PIK3C2B PLD1 RAB13 RAB17 RAPGEF2
SH3KBP1 SPHK1 STX7 TF VAMP4

Genes annotated directly: is active in, IBA (19):
RAB24, EHD4, RAB5A, RAB20, RAB11FIP3, LOC695887, GAPVD1, VPS9D1, MYO6, RINL, HEATR5A, PLEKHG5, RIN2, AMN, RIN1, STAM2, EHD2, A0A5F7ZJN7, HEATR5B

Genes annotated directly: is active in, IBA | located in, IEA (4):
- RAB5B (RAB5B, member RAS oncogene family)
- RAPGEF6 (Rap guanine nucleotide exchange factor 6)
- EHD3 (EH domain containing 3)
- RIN3 (Ras and Rab interactor 3)

Further genes annotated to more specific terms (142):
- A0A5F8A6E2
- A0A5F8AGU7
- ACTG1 (actin gamma 1)
- ADAM8 (ADAM metallopeptidase domain 8)
- AMBRA1 (autophagy and beclin 1 regulator 1)
- ANXA11 (annexin A11)
- ANXA3 (annexin A3)
- AP2A1 (adaptor related protein complex 2 subunit alpha 1)
- AP2A2 (adaptor related protein complex 2 subunit alpha 2)
- AP2B1 (adaptor related protein complex 2 subunit beta 1)
- AP2M1 (adaptor related protein complex 2 subunit mu 1)
- AP2S1 (adaptor related protein complex 2 subunit sigma 1)
- APPL1 (adaptor protein, phosphotyrosine interacting with PH domain and leucine zipper 1)
- APPL2 (adaptor protein, phosphotyrosine interacting with PH domain and leucine zipper 2)
- AREG (amphiregulin)
- ATP6V0D1 (ATPase H+ transporting V0 subunit d1)
- ATP6V0D2 (ATPase H+ transporting V0 subunit d2)
- BECN1 (beclin 1)
- CAMK2A (calcium/calmodulin dependent protein kinase II alpha)
- CAMK2B (calcium/calmodulin dependent protein kinase II beta)
- CAMK2D (calcium/calmodulin dependent protein kinase II delta)
- CAMK2G (calcium/calmodulin dependent protein kinase II gamma)
- CDC42 (cell division cycle 42)
- CDC42EP4 (CDC42 effector protein 4)
- CEMIP (cell migration inducing hyaluronidase 1)
- CLCN3 (chloride voltage-gated channel 3)
- CLTC (clathrin heavy chain)
- CLTCL1 (clathrin heavy chain like 1)
- CORO1A (coronin 1A)
- CSF3 (colony stimulating factor 3)
- CSF3R (colony stimulating factor 3 receptor)
- CTLA4 (cytotoxic T-lymphocyte associated protein 4)
- CTSS (cathepsin S)
- DNM2 (dynamin 2)
- DNM3 (dynamin 3)
- DYNC1LI1 (dynein cytoplasmic 1 light intermediate chain 1)
- EPS15 (epidermal growth factor receptor pathway substrate 15)
- F7EYA0
- FMNL1 (formin like 1)
- GRIA1 (glutamate ionotropic receptor AMPA type subunit 1)
- GRIA2 (glutamate ionotropic receptor AMPA type subunit 2)
- GRIA3 (glutamate ionotropic receptor AMPA type subunit 3)
- GRIA4 (glutamate ionotropic receptor AMPA type subunit 4)
- GSN (gelsolin)
- H9H2Y6
- HBEGF (heparin binding EGF like growth factor)
- HVCN1 (hydrogen voltage gated channel 1)
- INPP5B (inositol polyphosphate-5-phosphatase B)
- INPP5F (inositol polyphosphate-5-phosphatase F)
- LAMP2 (lysosomal associated membrane protein 2)
- LMBRD1 (LMBR1 domain containing 1)
- LOC100426197 (class I histocompatibility antigen, Gogo-B*0101 alpha chain)
- LOC106995452 (saoe class I histocompatibility antigen, A alpha chain-like)
- LOC106996081 (patr class I histocompatibility antigen, A-126 alpha chain-like)
- LOC106996676 (HLA class I histocompatibility antigen, B-46 alpha chain-like)
- LOC694372 (class I histocompatibility antigen, Gogo-B*0103 alpha chain-like)
- LOC701715
- LOC714964 (HLA class I histocompatibility antigen, B-67 alpha chain-like)
- LOC715737 (HLA class I histocompatibility antigen, A-11 alpha chain)
- LOC719702 (HLA class I histocompatibility antigen, B-46 alpha chain-like)
- LOC720132
- LOC720309 (class I histocompatibility antigen, Gogo-B*0101 alpha chain-like)
- LOC720351 (HLA class I histocompatibility antigen, B-27 alpha chain-like)
- LOC721575 (HLA class I histocompatibility antigen, B-39 alpha chain)
- LOC722711 (popy class I histocompatibility antigen, alpha chain E)
- LOC723473 (patr class I histocompatibility antigen, B-1 alpha chain-like)
- LRRK2 (leucine rich repeat kinase 2)
- MAMU-A (major histocompatibility complex, class I, A)
- MAMU-A3 (major histocompatibility complex, class I, A)
- MAMU-AG (major histocompatibility complex, class I, AG)
- MAMU-B (MHC class I antigen)
- MAMU-B18 (major histocompatibility complex, class I, B)
- MAMU-E (major histocompatibility complex, class I, E)
- MAMU-F (major histocompatibility complex, class I, F)
- MAMU-I (major histocompatibility complex, class I, I)
- MPEG1 (macrophage expressed 1)
- MPO (myeloperoxidase)
- MTOR (mechanistic target of rapamycin kinase)
- MYO1E (myosin IE)
- NOD1 (nucleotide binding oligomerization domain containing 1)
- NOD2 (nucleotide binding oligomerization domain containing 2)
- OCRL (OCRL inositol polyphosphate-5-phosphatase)
- PIK3C3 (phosphatidylinositol 3-kinase catalytic subunit type 3)
- PIKFYVE (phosphoinositide kinase, FYVE-type zinc finger containing)
- PIP4P1 (phosphatidylinositol-4,5-bisphosphate 4-phosphatase 1)
- PIP4P2 (phosphatidylinositol-4,5-bisphosphate 4-phosphatase 2)
- PLD4 (phospholipase D family member 4)
- RAB10 (RAB10, member RAS oncogene family)
- RAB11A (RAB11A, member RAS oncogene family)
- RAB11B (RAB11B, member RAS oncogene family)
- RAB11FIP5 (RAB11 family interacting protein 5)
- RAB14 (RAB14, member RAS oncogene family)
- RAB22A (RAB22A, member RAS oncogene family)
- RAB23 (RAB23, member RAS oncogene family)
- RAB28 (RAB28, member RAS oncogene family)
- RAB31 (RAB31, member RAS oncogene family)
- RAB34 (RAB34, member RAS oncogene family)
- RAB35 (RAB35, member RAS oncogene family)
- RAB38 (RAB38, member RAS oncogene family)
- RAB39A (RAB39A, member RAS oncogene family)
- RAB43 (RAB43, member RAS oncogene family)
- RAB7A (RAB7A, member RAS oncogene family)
- RAB7B (RAB7B, member RAS oncogene family)
- RAB8A (RAB8A, member RAS oncogene family)
- RAB8B (RAB8B, member RAS oncogene family)
- RAB9A (RAB9A, member RAS oncogene family)
- RAB9B (RAB9B, member RAS oncogene family)
- SCARB2 (scavenger receptor class B member 2)
- SCIMP (SLP adaptor and CSK interacting membrane protein)
- SFTPA1 (surfactant protein A1)
- SLC11A1 (solute carrier family 11 member 1)
- SLC15A2 (solute carrier family 15 member 2)
- SLC18A3 (solute carrier family 18 member A3)
- SLC48A1 (solute carrier family 48 member 1)
- SLC9A9 (solute carrier family 9 member A9)
- SNX3 (sorting nexin 3)
- SRGAP2 (SLIT-ROBO Rho GTPase activating protein 2)
- STON2 (stonin 2)
- STX8 (syntaxin 8)
- STXBP2 (syntaxin binding protein 2)
- STXBP3 (syntaxin binding protein 3)
- STXBP4 (syntaxin binding protein 4)
- SYK (spleen associated tyrosine kinase)
- SYT1 (synaptotagmin 1)
- SYT11 (synaptotagmin 11)
- SYT2 (synaptotagmin 2)
- SYT7 (synaptotagmin 7)
- TAPBP (TAP binding protein)
- TBC1D5 (TBC1 domain family member 5)
- TCIRG1 (T cell immune regulator 1, ATPase H+ transporting V0 subunit a3)
- TLR2 (toll like receptor 2)
- TLR7 (toll like receptor 7)
- TLR9 (toll like receptor 9)
- TYRP1 (tyrosinase related protein 1)
- UNC93B1 (unc-93 homolog B1, TLR signaling regulator)
- UVRAG (UV radiation resistance associated)
- VAMP7 (vesicle associated membrane protein 7)
- VIM (vimentin)
- VPS26B (VPS26, retromer complex component B)
- WAS (WASP actin nucleation promoting factor)
- ZDHHC5 (zinc finger DHHC-type palmitoyltransferase 5)
- ZYX (zyxin)
